Gene set: Vomiting
Species: Homo sapiens
Database: Harmonizome dataset CTD Gene-Disease Associations
Description: Forceful ejection of the contents of the stomach through the mouth by means of a series of involuntary spasmic contractions. (Human Phenotype Ontology, HP_0002013)
Link: http://ctdbase.org/detail.go?type=disease&acc=MESH:D014839
Set type: disease
Association: gene-disease associations by manual literature curation
Measurement: association by literature curation

Genes (2911):
ABCB1, IFNG, GNRH1, ASPG, IFNA2, TACR1, TNF, CASP3, IL6, CYP3A4, BCL2, BAX, IL1B, FOS, CAT, VEGFA, SLC22A2, CCL2, CASP8, MAPK1, TP53, FAS, CDKN1A, MAPK3, BCL2L1,
RELA, PRL, CXCL8, MPO, PTGS2, AKT1, NOS2, CASP9, JUN, CYP1A2, IL4, NFKB1, GSTP1, ICAM1, TGFB1, HMOX1, REN, NFKBIA, STAT3, SOD2, IL2, EGR1, CYP2D6, PARP1, CYP1A1,
XIAP, DRD2, ALB, KCNH2, CASP7, BDNF, IL1A, GSK3B, TNFSF10, CCND1, CYP2C9, VCAM1, IL10, NR3C1, MAPK8, DDIT3, TAC1, SOD1, BIRC5, ABCC3, GADD45A, RB1, MYC, ABCG2, ABCC2,
SERPINE1, ABCC1, POMC, FASLG, CDKN1B, EGFR, AGT, CDK2, IGF1, DUSP1, BAK1, NGF, PCNA, CTSL, MCL1, EDN1, CTNNB1, PLAT, H2AX, CDK1, CYP2C19, MDM2, CLU, CCNB1, FGF2,
NUPR1, TIMP1, MAPK14, THBS1, HSPA5, CCNA2, MMP9, GSTM1, CYCS, APP, PPARG, NPPA, ABCC4, DRD1, HIF1A, MMP2, LHB, NR1I2, GPX1, ASNS, CYP3A5, F3, ATF3, ABCB11, ALDH1A1,
TNFRSF10B, E2F1, ODC1, G6PD, BAD, CCL3, CALCA, CYP2E1, GJA1, AVP, CXCL1, LEP, S100A9, EIF4EBP1, CXCL2, INS, JUNB, TYMP, BID, COL1A1, CASP6, HMGCS1, CEBPB, FN1, CES2,
SLC22A7, BCL2L11, IL5, CFLAR, CRH, TLR4, BTG2, MGMT, VIM, SPP1, FSHB, NPY, TYMS, CXCL10, CCL5, EGR2, CD44, GSR, CCNE1, HTR3A, GCLC, NFE2L2, SGK1, NOS3, TOP2A,
BIRC3, CASP2, CYP2B6, CYP1B1, TH, FASN, BNIP3, CCND3, TAGLN, CHEK1, RGS2, GFAP, ID2, S100A8, EPO, OPRM1, HSPA8, DDIT4, MAPK9, UGT1A1, ARC, UCP1, CCND2, CDK4, ERBB2,
TNFRSF1A, RRM2, CREB1, SLC22A5, HSPB1, CALR, LCN2, IGFBP1, GSTM3, ATF4, F2, SLC29A1, SREBF1, PENK, NQO1, CKB, NR4A1, CCN2, CYP2C8, FOXO1, IGF1R, MMP3, HSPD1, NR0B2, DUSP6,
MMP13, NPPB, GABRG2, HSPA1A, SLC22A1, TXNRD1, PRKCD, TRIB3, POR, KRT8, MBP, UNG, MAP2K1, CSF2, MKI67, SLC2A1, GABRA1, UGT1A6, FOSB, PRKCB, CHEK2, GPX3, IGFBP3, ADRB2, INHBE,
GDF15, TFPI, CRYAB, UCHL1, CITED2, CCNG1, EIF2A, DPYD, CASP1, IER3, CCN1, CTSB, FHL1, VLDLR, CDK5, WIPI1, CCNG2, CDKN2A, TAT, PTGS1, PPP1R15A, SRGN, GLUL, TGFB2, CDC25A,
NBN, GAPDH, SULT1A1, BBC3, COMT, CTSD, FDFT1, APEX1, SQSTM1, SAT1, STAT1, CDH1, ALDOA, PPP2CA, SCD, IL12B, TFRC, NRP1, ACHE, GH1, BCAT1, MAPT, SP1, GAL, CCNB2,
MAP2, CDKN1C, MMP1, CPT1A, EGF, HERPUD1, INHBA, SLC2A3, FYN, DEPP1, ATP1A1, FKBP5, ITGB1, OPRK1, MAOA, APAF1, AKR1C3, FADS2, S100A4, FOSL2, EPHX1, LPL, PDE4B, MTHFD2, CREM,
GAD1, XDH, AIFM1, HSP90AA1, SNCA, LDHB, GSTM2, TGFA, TNFSF9, SLC3A2, ACACA, FABP1, MAP2K2, BIRC2, CAMK2A, TXN, UBE2C, CX3CL1, TNNI3, IRS1, UBC, HBEGF, TGFBR2, COL6A3, CD36,
GSTA2, TUBA4A, TFAP2A, ATF5, PLA2G4A, INSIG1, KDR, PRKCE, GCLM, UCP2, STMN1, APOE, ALAS1, NR2F1, MKNK2, AKT2, FOSL1, TMEM97, PPARA, ALAD, IGFBP4, ERBB3, CYBA, ADRB1, ALDH2,
HRAS, PCK1, HMGB2, CP, CXCR4, PRDX2, PPP3CA, XBP1, CRP, ATF2, CDC6, PLAU, LBP, GEM, S100P, PRC1, ADIPOQ, JUND, TFPI2, TEK, PRKACB, MAP2K6, PDYN, HPGD, ITGA2,
FCGR2B, CEBPD, NR1I3, DCN, EPOR, PIGA, CHAC1, PROC, PTEN, CD14, ATP2A2, GRIN2B, FMO1, ABCA1, TPI1, XRCC5, PRLR, ME1, MAOB, TIMP3, CA2, LDLR, ARF1, CCNE2, BACH1,
SOCS3, CASP12, PRKCA, COL1A2, PTK2, PPP1R2, KRT18, GSTT1, REL, CAPN2, ACTA2, TMPO, ATF6, LAMC2, SMAD2, NTRK2, SERPINA3, IL12A, GADD45G, IGFBP5, TJP1, G0S2, OPRD1, CKM, SPARC,
G6PC1, NR1D1, GABRB1, TAP1, NES, CD40LG, HIGD1A, NOS1, PER1, CEBPA, MALAT1, GNAI2, NOX4, ITPR1, PHGDH, PKLR, SERPINH1, HADH, LGALS3, HMGCR, GPT, IL18, TRIM2, MSMO1, RAF1,
MARCKS, ASAH1, RBM17, PMAIP1, SELL, MSH2, GAMT, STAT6, IL23A, HTRA1, HSD11B1, COL3A1, RGS4, EDNRB, TP53INP1, LAMC1, TNFAIP3, LDHA, VWF, BRCA1, MYH7, H1-2, ALAS2, MAP2K3, SERPINE2,
NUCLEOLIN, RHOB, EPCAM, SDC4, RPS6KB1, FADD, OXT, ATP5F1D, TCF3, SRC, CASP4, SERPINB2, TPD52, DHCR24, GPX2, GSTA3, SLC19A1, ASS1, NME1, ATP7A, ECHS1, HMGCS2, EPHX2, KLF9, ABCB4,
SLC22A6, BMP4, TPM1, RAC1, XRCC1, ADAMTS1, ENC1, FOXO3, PPARGC1A, TCF7L2, CCK, SQLE, DHFR, TRAF2, HDAC1, HNF4A, FUCA1, STAR, BTG1, KLF4, BHLHE40, SLC1A2, VCAN, LOX, SERPINC1,
HSPA2, AR, PPP1R1B, NINJ1, SRM, DNMT1, POU5F1, COL4A1, SRXN1, GSK3A, OGA, CAV1, IFRD1, IL6R, GSTA1, EEF1A1, HPN, MTOR, INA, HTR2C, ERN1, VDAC1, TIMP2, ESR1, PIR,
ISG15, ACADM, BAG3, SLC22A3, LTF, MAFF, SFN, BMP7, HSPE1, MAP1LC3B, HSD17B4, JAK1, RRAS2, HSP90B1, PTGES, CYP7A1, KCTD12, TANK, CELF2, NEDD9, MYB, TNFRSF11B, AXL, HMGB1, HSD11B2,
CNR1, SLC16A1, RELN, PHB1, KIF20A, GABRB2, CDKN3, TNC, PHYH, PDLIM7, GOT2, IL13, LMNB1, HSF1, RBL1, PCK2, RRM2B, CAMK4, H4C3, RXRG, STC2, TOP1, HSD17B2, CCL7, ADCY7,
GRB7, MT1A, CYP8B1, ATM, TSC22D3, MT2A, ABCG1, ELF3, C3, TXNIP, DUT, DRD3, NDUFS8, TF, DKK1, CYP19A1, RPS6, RUNX3, SOCS2, LSS, UGT1A8, ZEB1, RGS16, RORA, SEC31A,
SDC1, LMCD1, IL1RN, SLC2A4, MCM7, GSTO1, NUSAP1, CYP2A6, CALB1, TFDP1, ACTG2, POLA1, CYP17A1, STAT5A, AURKA, SLC40A1, EIF2S1, EIF2AK3, RBL2, ERBB4, GRIN1, CRABP2, DFFA, CDH2, CDKN2C,
CDC25C, CXCL12, NDRG1, CDA, FAM107A, CAMK2B, SLC7A5, PKM, GAP43, MYCN, GATA4, MAPKAPK2, PSAP, ADD3, INHA, GCH1, F2R, SESN1, ERRFI1, TRAF5, ACO2, TK1, FLT1, HTATIP2, BMAL1,
LITAF, DUSP10, LAMB1, ARL6IP5, RBPMS, TOMM70, ID3, RAD17, PGD, AKR1B1, TUBB, CYBB, CPT2, PAK2, GAST, CCR5, DDC, NHERF1, DBH, JAK2, SPON1, PGRMC1, PALLD, PDIA4, ABCC6,
WEE1, NR2F2, HOMER1, COX17, PRKCI, GHR, TGFB3, HGF, GCK, PRKCZ, SLCO2A1, F8, HSPA1L, GABRB3, IGFBP2, AHR, RAMP1, CCT2, GABRA2, ACACB, RPL6, S100A11, MMP7, OSBPL10, ANGPTL4,
TPD52L1, PHLDA3, PHLDA2, PRNP, MAP3K8, CSRP3, IVNS1ABP, RAB31, UGDH, CCL4, PKP2, PPM1B, ETFDH, SCARB1, DBP, SELENOP, IL2RA, PLIN2, CHKA, EI24, DPYSL3, PSIP1, ABL1, SKP2, GPNMB,
SLC20A1, PLG, TRH, ACE, ARHGAP45, AFP, IGFBP7, BCL6B, SCG2, GDNF, EGR3, ETS2, WNT5A, SDC2, ALCAM, LPIN1, VGF, HPCAL1, NFE2L1, GSTT2, GATA3, HSPA1B, NDRG2, SLC1A5, DUSP4,
NAMPT, SLC10A1, AQP2, AIF1L, NDUFV2, RANBP1, MT1G, PSMA1, TOB1, UGT2B17, MCM6, AKR1C1, GRN, SLC30A1, GRIN2A, PSMB3, GUCY1B1, ITGA5, SLC27A2, RACGAP1, ASL, SFXN1, ST13, CD4, FCGR2A,
CAPRIN1, ECH1, CDC42, NCF2, PMP22, BCKDHA, SELE, RAD51, HPCA, PSAT1, PTP4A1, PROS1, NRIP1, ATP5F1A, FOLR1, PHLDA1, CBR1, ITGB5, HTR1A, COL6A2, DSC2, HSPB6, DNAJB1, TSC22D1, ALDH3A1,
MAP3K5, HTR2A, DHRS3, KIF23, XRCC4, IKBKB, MAL, RARA, ACAA1, SPSB1, POU2F1, FBN1, COL18A1, ACAT2, EIF5, ARNT, ENO1, CPE, KRT19, BUB1B, FABP5, CYP11A1, GDPD3, MAP7, HEXA,
TUFM, KNG1, GLRX, PDIA3, CALM2, DCT, CDCA7, ACSL6, CTH, OAT, HMMR, TCF4, HDC, IFIT1, CST3, KRAS, APOB, FLNB, PLCXD1, NCKAP1, ADCY6, IFI6, SERINC3, AGR2, DLAT,
MAP2K4, IL3, SLC25A4, CYP26A1, PLK1, CXCL5, UGT2B7, SLC7A11, RELB, CDC25B, ANXA4, UGT1A3, KRT17, ZFP36L1, LSP1, ID1, PLP1, MACF1, HINT1, RAB4A, PDK4, PLK2, IRF1, GRIA1, RFC3,
S1PR1, RUNX1, SLC1A4, BOK, KLF6, PSMA5, GPAT3, RAMP2, DPYSL2, STAT2, BNIP3L, MAP3K1, PLCB1, SLC1A1, COX6A1, COCH, NUDT4, BCHE, PDGFA, COL6A1, AK4, THY1, MUC1, NEFH, ENPP2,
ANXA1, NFKBIB, NTF3, KLF5, COX5A, ISYNA1, PLLP, TK2, NDUFS2, BLM, CREBBP, GCG, LYN, SOCS1, MME, VEGFC, PRKACA, NOCT, IRF9, CDK6, NFIB, CD55, ALDOC, GABRA6, PDGFRB,
FUBP1, CD151, TMSB4X, CYP2S1, PLPP3, HSPA9, ARG2, B2M, IL15, FHL2, PYGL, ECI1, ATP2B1, IER5, IFITM1, BSCL2, LTBR, GABRA4, PPM1A, RGS8, FNDC4, BORA, MORF4L2, MSH3, VDR,
MCM2, CKS2, ACO1, KIT, CIRBP, CD40, CTSH, SLC7A2, SIGMAR1, SESN2, DMAC2L, PDCD5, FLNC, SLC22A9, F7, AREG, RASGRF1, SATB1, GJB1, AGTR1, MAP1B, BTG3, LGALS3BP, ADK, USP2,
GTPBP1, GOT1, AKAP12, CFTR, SLC2A5, TGIF1, STX3, MEOX2, GUSB, INSR, PLEKHG1, CDC20, TTR, CCNA1, SLC31A1, ETS1, ACTA1, PROM1, ATP5F1C, SLC17A6, GSTA4, PDCD4, CD38, PRKAA1, MT-CO1,
MT3, RHOA, APOA1, TFF1, FANCG, GART, HDAC3, RAPGEF4, CCS, FBLN1, IRAK1, IL7, NREP, ALOX5AP, CYP4A11, E2F8, DPP4, PLAUR, SEPTIN8, TRIM38, PROSER3, PLD1, ATP5F1B, FABP3, MCM5,
TRIM28, KPNA2, SFRP2, XPC, WARS1, EIF3A, TRAF1, LGALS8, GRIA2, SYK, GDF10, GPSM2, ANXA5, GNAS, SLC22A8, DNAJA1, TERT, ADA, HLA-F, CYP26C1, PRELID3B, TRPV1, GRM5, UBE2I, GADD45B,
DSP, MXI1, FTH1, ABHD4, ADRA1B, TGM2, E2F3, DUSP8, SLC6A18, MATN2, PELO, UROD, ACTB, CCNF, CD74, SLC11A2, PLTP, SULT2A1, CHRNB2, SLC6A3, TKT, SOX4, SLC1A3, GCNT2, CMBL,
SLC2A2, MCCC2, DPP3, CSNK2A1, GRIN2C, CD69, AVPR1A, PTGDS, SNRNP25, QKI, AK5, THRSP, ADCK2, NPY1R, OTC, ETFB, HAO2, ADH1A, DIABLO, NEFL, STIP1, DES, UGCG, ADAM19, MAP3K12,
CDC14B, ARL4C, RARB, MIF, CYP24A1, STAT5B, RFC5, IFNA1, COL4A2, NTS, NAP1L1, NOL3, VIP, CD47, MGST1, UGT1A9, SH3YL1, EFNB3, FGB, HSD3B2, SLC6A4, NGFR, FADS1, PECAM1, NUCKS1,
SERPINB1, CD34, SARS1, NDUFA5, UCK2, GLDC, PCDH7, B3GALNT2, SPHK1, MAPK10, HBB, GLUD1, PARK7, HNRNPA2B1, CCL20, MAP1A, CUX2, MT1X, ADRB3, MBNL1, HSPA4, PLOD2, GPD2, EIF5A, GJB2,
PLCG1, ABCC5, DNMT3B, PDGFRA, DCXR, ANP32A, BDH1, LOXL1, PTPRD, EIF4A2, PTN, BGN, AP1S1, PFKP, SLC47A1, PF4, KCNMA1, LIG1, CD86, TMEM158, KLHL24, RRAD, MCM10, SLC75A1, ACP6,
SYT13, ARG1, HSPH1, DNAJB9, EP300, CLPX, AGPAT4, EIF1AX, TNFSF11, HOXA1, DST, GFRA1, GAS1, LGALS1, ADIPOR2, SLCO2B1, CYB5R3, CEACAM1, FKBP1B, B4GALT1, FZD5, PRKAR1A, CHGA, PSMA6, SLC12A3,
LMNA, THBD, BCL2L2, THRA, CALM1, TGFBR1, CLDN1, HLA-A, CDO1, EZH2, ACAT1, MYH6, ACTR3, CRY1, CDC7, KCND2, GPX4, CDH11, ADCYAP1, RPS6KA1, ASPH, ANGPT2, FMO2, PER2, FGFR3,
PGK1, ANXA2, AKR1C2, FEN1, RASSF1, DNAJC3, UQCR11, PPP5C, DNASE1, SEPTIN4, MCM4, XRCC3, GLO1, PLSCR1, ANKRD1, GAD2, TNFAIP2, MDK, AURKB, RRAS, CD274, CYB5A, ADM, PDK1, ITGB2,
NRG1, NPM1, ELMOD3, CUBN, IL15RA, HPS1, MTUS1, ACKR3, TST, NQO2, FDXR, CHUK, RND3, BRAF, RPSA, MAP4, EFHD1, DKK3, GRINA, ARRB1, EIF2S2, TRIB2, GFRA2, RHOQ, PCOLCE,
CYC1, TRIM22, DNAJB4, RXRA, CYP51A1, TRMT44, ABCB5, NR4A2, PMEL, PDXK, SLC16A6, RBBP4, ACSL5, RET, GLS, PFN2, LRRFIP1, DPYSL4, PLPP1, GBP1, PRDX1, KEAP1, PIK3CA, GABBR1, ATRX,
EEF1G, TAGLN3, KLF2, SYNM, AOC1, NOLC1, G6PC3, REM2, PRKAA2, AOX1, ISG20, PAICS, SRPX2, CLDN3, TFF3, PGR, THNSL2, TYK2, PBX2, LZTFL1, LTBP2, PCCB, HPRT1, CDKN2B, MAD2L1,
DBI, EMP2, CLIC1, ATP5PO, FNBP1, TRAP1, PAWR, MT1E, COL5A2, SNAI2, SHH, KYNU, MYH10, IL1R1, CDC37, GMDS, RETREG1, CRIM1, EIF2B4, SRI, VASN, SST, PBK, MSH6, ANXA3,
TSPO, PSMB1, NCOA3, MCAM, BAG1, TAFA5, SERPING1, MOK, SDS, GARS1, BIN1, AK3, FSCN1, OPRL1, WTAP, NRAP, COL7A1, MEP1B, GZMA, RRM1, NFKB2, ACLY, HMGA2, OSMR, PTGER2,
PTPRC, BDKRB1, KIF3A, BPTF, ZMYND8, GTF2I, MYL9, RPS3A, EFNA1, EDNRA, LCK, SERPINF1, POSTN, BACE1, ATR, EHHADH, FBXO32, LIPC, AMFR, SDAD1, SLC2A6, PPARD, YWHAH, SYNE1, MAP3K7,
GPT2, SLC15A1, CARS1, NDUFS1, CDK7, SLC25A5, RPL23, PTPN13, TUBB4B, KCNB1, SCG5, NDUFS3, ARHGAP5, BCL6, GSTZ1, S100A10, PFKFB3, SLC6A6, PIK3R1, TMEM125, CLUL1, HERC5, MUCL1, CACFD1, ZNF552,
HES1, AKR7A3, NCOA1, BECN1, CCR2, GSN, ADORA2A, ELOVL6, SMPD1, CLCN3, ARHGDIB, MT-CO2, RAD50, PNP, RND1, PTMA, FMO3, ORM1, ERCC1, TUBA1C, EPG5, NFATC4, DVL2, NANS, CD81,
SUMF1, MPZ, PLPP2, SLCO4C1, RTKN, LYPLAL1, IFNB1, TNFRSF1B, STOM, GRIA3, SHMT2, IL10RA, HRK, TOP2B, DBN1, CAD, GINS1, IFNGR1, C1S, PDIA6, MGP, CPN1, PITPNC1, LIMCH1, CTBP2,
TUBG1, CHD2, TJP3, SLBP, TENT5A, TRIM63, SELENOM, PRPS1, IL24, ALDH3A2, PNPLA2, APOBEC3C, TMEM108, RHNO1, CHI3L1, EMP3, FSTL1, CACNA1C, NIBAN1, HRH1, ADRA2A, ACAA2, CD68, SLC6A20, PLCL1,
MXRA7, IRAG2, ULK2, STRIP2, ELMO1, CHRNA4, FGA, CDCA8, FGF9, XPA, RTN4, DUSP5, SLC25A30, FANCC, RGS10, ENDOG, MT1F, SHMT1, HNRNPH1, GRPEL1, GTPBP2, EIF4G1, BSG, NME2, PSD3,
NAB1, MLLT11, SLC25A10, MAPK7, SLC25A13, CES1, FDPS, DIPK1C, ENO3, BHMT, EZR, SC5D, HAVCR1, POLE2, HMGA1, RCAN1, SPTAN1, GGT1, GSS, PCBP4, HNRNPH3, CPSF6, SOX13, SMAD3, HMBS,
FANCD2, KMT2A, SNAPC5, GLB1L, LYPD6, NAALAD2, CBLN1, FABP7, AGTR2, BIK, VASP, DAG1, SLK, YY1, EDEM1, ATXN1, NEXN, AACS, COX7B, PTPRE, NOTCH1, CCL11, ZFP36, HSP90AB1, NFIL3,
SERPINB5, HDAC2, BAMBI, PVALB, SPON2, ATP6V1A, ENPP1, EIF4A1, LY6E, UPP1, IDH2, CYP3A7, TTK, DECR1, LEPR, SORBS2, HNRNPAB, AP2B1, COX6C, BUB3, CBX3, DCAF8, NTSR1, FXYD3, MAGED1,
PDLIM2, ARHGEF3, ATP6V1B2, C2, SRPX, IDI1, SIRT1, EEF2KMT, ITGAV, ACOX2, AHSG, TDO2, FOXA1, BUB1, MMP14, MMP12, FGFR1, BGLAP, S100B, CSF1, DIS3, HSPB9, DHX30, GPR137C, CALB2,
SYN2, TPMT, TRPV2, LBH, H1-10, OAS1, PHIP, SCNN1A, YWHAB, PPIF, OLFML3, TTLL10, HSD17B10, CALD1, GRM1, ZFAND5, CEP20, TMEM243, E2F2, RTCB, ZBTB16, TLR2, ABCC12, TIA1, KCNA1,
KIFC3, EPRS1, ACIN1, PJA2, SNRPA1, SLC25A19, PCBP1, SYP, CANX, SLC6A2, SLC5A5, NR3C2, DRD4, PTGIS, PDE4DIP, SOX17, H1-0, PPP3CB, SSR1, SLC7A8, CCNH, DDX21, ACSL1, ITGB3, CLDN4,
FGFR2, CYP2C18, PRKCSH, SHOX2, ATOSA, HSPB3, LARP6, MFAP2, RBM34, PTPRA, FAABTP, DEPTOR, FAM171A1, HDGFL3, GTF2H3, AMMECR1L, MAN2B2, AFMID, OSBPL7, SRSF4, PKNOX2, RTCA, ARMC10, CNNM2, PIM1,
FABP4, LAMB3, GRB10, P4HA1, NFKBIZ, LCAT, COX6A2, TFAP2C, TCN2, PRKAB1, PTPRG, DTYMK, ELOVL3, ITGAM, IGF2, MGLL, CAMK2D, DMD, LAMP2, PRDX3, RBP4, DLD, KITLG, FGG, ADORA1,
TMEM267, SPRR2D, UBE2J1, PCSK2, RGL1, AGTRAP, MYCBP, PPP2R5C, RRAGD, ECI2, SEM1, KCNK1, FZD4, MANF, RPS6KA2, SDCBP, LMO7, ACOX1, FKBP4, FAT1, TNFRSF10A, TRADD, SERPINA1, ADPGK, FXR2,
ICAM3, NIFK, AP3S1, CLCN4, GDF11, EARS2, RGN, CYP27A1, CCNI2, SLX1A, ZFAND6, SARAF, EVI2A, PPAT, RGCC, UBE2L6, SLC13A2, ATP5PD, GLRA1, TRPV6, PPP3R1, NFATC3, EIF4B, ERCC4, TNFRSF19,
ELOVL5, IGSF1, MR1, ATP5ME, GRIK5, RFTN1, CUL4A, SUB1, TSPAN4, GIPC1, AQP9, ACTG1, ERCC2, KRT5, PSMA4, PSRC1, CYP27B1, STC1, MX1, PLAGL1, HHEX, APCS, CSK, MTR, HNRNPA1,
HDAC4, KCNE1, CCPG1, PPBP, HSDL2, GPAM, TUBB3, RPAIN, ISLR, LCP2, CIB1, KLHL28, DPAGT1, QARS, EOMES, ITGB7, STK4, TSHB, CIDEB, KDM4B, RSPRY1, PSMB4, CIDEA, ABCD3, ANGPT1,
PON1, ALPL, RIPK2, TUBA1B, HNRNPU, NR2F6, MAP2K5, LIF, CFB, SMAD7, ACADL, SFTPB, HAS2, SLC39A8, PSMC5, GNAI1, INSIG2, C1QA, MAPK4, ITM2B, UQCRB, GRIK2, PAIP1, DUSP16, NCF1,
FANCI, PPIB, NET1, MPG, MEF2A, CLDN7, ST3GAL1, SYT7, ITGB1BP1, TEX261, CSGALNACT1, LDB2, BTBD2, EMP1, PLK3, PLA2G2A, PTGER4, SOX9, BDKRB2, GLIPR1, PDHB, DLG1, EIF3B, MAP4K4, TPP1,
SCN5A, ALOX12, UQCRC1, CASP10, ETHE1, ADCY9, LHX2, TMED9, MFGE8, REV3L, NFAT5, SDHC, SMTN, SLC22A4, TBC1D4, COL15A1, UQCRFS1, TENT5C, ID4, CLDN11, TMEM185B, NR6A1, GEMIN8, KCNK15, PDE6A,
GPR83, NR1H3, CD9, EIF4E, TLDC2, LIN7C, TXNDC16, NDUFA9, PRSS12, PRR16, ANKRD28, STYX, SKIC8, BCL3, COL11A1, MGST2, MXD1, KIF1B, BASP1, PLA1A, GRK5, H2BC21, EIF1, TPM3, HAL,
INPP1, HTR1D, GLRX3, PIK3C2A, EFEMP2, POLR1B, NDUFB2, HMGN1, GNAT1, GFPT1, TBX21, CDV3, TXN2, ERP29, SMAD4, ARRDC3, MYBL2, SLPI, ACTN1, DDB2, KAT2B, ENPEP, HEY1, SUCLG1, DIO2,
TGFBI, PTK2B, CEBPG, SORD, SREBF2, ARHGDIA, RNASE4, HLA-G, BLOC1S6, ATP10D, DNAJC15, KLF1, ZC3H13, PSPC1, EYA2, PKN2, RAB21, NT5C2, OSBPL8, RCOR1, SERTAD4, A2M, GPR88, BAIAP2L1, RPA3,
PSMA3, TFR2, NME7, PDLIM5, LRBA, RHOBTB3, GPM6A, ACSF3, TTLL11, SH3GL1, DESI1, RSL24D1, RNF183, PC, GRB14, RPS27L, IL17A, IRS2, PTTG1, CTSE, PXMP2, ARHGEF2, SPAG9, TRA2A, H2BC5,
FBXO9, ASPA, NEU1, CPNE8, CCN4, NCALD, RETSAT, NRN1, KLF13, ILK, MTSS1, PPM1D, PDPK1, PPIA, GPD1, TRIB1, ABI2, KCNA4, CDYL, LAD1, RAB8A, TRPM6, CHD1, RAB24, PRMT7,
BICD2, PHKA2, IL27RA, COMMD3, RBP1, IDH1, GOLGA8B, TTI1, CPLANE2, SLC60A2, PDILT, CDCA3, ANPEP, FGF21, LEF1, CALM3, ENTPD5, LCP1, TRAF6, GBE1, SORL1, MYOD1, ABCA5, RAB20, KCNJ6,
SMPDL3A, BMI1, KLK3, ENTPD3, AQP3, CTNNBIP1, ILKAP, NPVF, MAGEA6, BLVRB, MYD88, LOXL2, DENND2B, FGFR1OP2, PHF1, CHN1, PDE8A, GRM3, AGFG1, SAMM50, EIF5B, NME6, MBD3, BRCA2, AQP4,
VCL, C1QB, SOD3, POLD4, CD3D, GALM, TRAF3, HIBADH, DDR2, KRT23, LHFPL6, SERP1, CRYM, MYOF, ST3GAL6, ATG7, PEX11A, ZFP36L2, PNRC1, CSF3, LAMA3, FST, CXCL9, ATP1B1, NAT2,
CYP4B1, MEF2C, PTX3, HELLS, MPC2, PLCD4, P2RX5, HCLS1, S100A14, SDHB, ANGPTL2, PFN1, CSTF2, EBI3, TIPIN, BIRC6, RCBTB2, NETO2, SLC25A11, CUL5, FKBP3, CADPS2, TDG, SHANK2, CSTF3,
CENPU, XAF1, COX6B1, MYO6, RAB30, SOWAHA, SS18L2, U2SURP, WWC3, ISG20L2, TMEM144, CFI, AIF1, H3-3B, DNAJB6, KIF15, CSRP2, SMC2, MGST3, NT5E, IRF7, ACSL3, CAPN1, TNFAIP6, HMG20B,
GTSF1, KIFC1, OGT, CCL22, KRT1, SPTBN1, AK2, ADRA1D, MELK, WT1, RPS19, NRF1, CD53, REEP6, ARID5B, MYL2, GSPT1, MAP1LC3A, BST2, FANCL, UBA2, CHCHD3, TCEAL9, NRIP3, METRN,
MTFR1, RSL1D1, ARPC4, SLC25A23, MTAP, ARPP21, TOR1A, NDUFA1, SH3BGRL3, HEXIM1, PEX3, POLG2, BET1L, SFPQ, APOC1, CD59, PLK4, RBM3, IDH3A, PODXL, KCNA5, RASL11B, UBE2D2, TIMM10B, TFDP2,
SPTLC2, ARRDC2, CYLD, NRTN, SLC67A1, PLA2G2D, FCF1, FXYD7, MRPL57, TSTD1, BTBD3, CFD, HTR1B, CHAT, FGF7, ACP5, GBP2, SELP, CCKBR, GTSE1, SNAP25, COQ8A, TLR3, DDHD1, PXMP4,
MPZL2, GNG2, SNN, EZH1, NDUFB6, ASGR2, GTPBP4, QPRT, HDHD3, PPP1R15B, ZIC1, PRRC2C, LAT, EHMT2, CD52, RPA1, NOP56, MTHFD1L, PPP2R2A, COL2A1, PROCR, SLC16A3, CPS1, PRKDC, CBR3,
CD80, UGT1A10, MEF2B, GOLGA8A, CREG2, PEX11B, AP3S2, SAV1, ACVR1B, CRLF3, STAC3, FKBPL, ALG2, BCL2L13, EPHA2, RNASEH2A, TMBIM1, SDF2L1, KLHL7, H2AZ2, ATP5F1E, SMYD3, KANK1, BMP2K, PDGFB,
CPLX1, DAXX, UBE2K, AZGP1, HPCAL4, NPR1, ARHGEF7, ALDH7A1, SRSF3, NKX2-1, PGF, CCR3, PPM1G, COPE, SIVA1, RPN1, ELOVL2, PIP5K1B, DGAT2, PSEN1, UGT1A7, FBP1, KIF2C, SLC6A9, HPX,
SULF2, PSMA2, RPS6KA3, FABP2, XRCC6, BBOX1, CREG1, ADAM9, GAB1, ABHD2, MMD, MMUT, SET, RBM39, NME4, IMPDH2, SERTAD1, IL17RB, FBL, ART3, KLK6, RFC1, SLC27A3, IPO4, LIMK2,
SNTG2, LGALS4, PATJ, SLC39A7, TNFSF14, TIFA, COL13A1, KCND3, PTCH1, ELN, SMOX, NCAPG, ADH4, UBE2T, MLH1, NAT1, CDC42SE2, ZBTB24, NPM3, ST8SIA3, TNFRSF18, PYROXD2, OCLN, AMY1A, AMDHD2,
ATG4B, NPRL3, RNF152, IFT20, GPR39, CAMKK2, HFE, UHRF1, CENPF, RAD23A, PRIM2, CAVIN3, SKAP2, RIOK3, TRAF4, ITIH4, CACYBP, DDR1, DLC1, CKS1B, EBP, ADAM17, ACADVL, HK2, ANAPC1,
HOXA5, HCRT, SLC14A2, GGPS1, SAMHD1, PIK3R2, CTPS2, PDLIM4, ATP5MG, MED13L, ACP1, PHLDB1, FH, AHCYL1, NR2E1, TRMT13, PRDX6, DHCR7, SERPINB9, SERPINA6, RPL7, IFI44, PCTP, MAPK13, RHOU,
CA12, TGFBR3, GLI1, DDX17, HNRNPDL, PAPSS2, CA3, SLC6A8, MVP, INHBB, NFIA, TUBA1A, EPB41L2, UBAC1, UTP3, CUEDC2, FER, DLX4, NEU2, NCBP1, CLTRN, SYNCRIP, CGA, UCP3, LIPE,
CBS, ALPP, PECR, TMEM163, ACSS2, H6PD, YBX1, RGS17, FADS3, REV1, CAPZB, PDE10A, DHRS2, TENM3, NMU, SLC44A1, MDM4, EPS8, FOXA3, NEAT1, STK17A, SIX1, GJA5, DNAJC9, COX7A2,
MLLT3, RPS14, PTPRK, IRF2, ST3GAL5, PPP2CB, MOCOS, SMC3, SPRY1, ATP7B, IL11, NR4A3, GAS6, HBP1, ACTC1, GMNN, AHNAK, PRKAR2B, GCHFR, CACNA2D1, FZD7, CRIP1, CRIP2, DBF4, NNT,
SCARB2, SOX18, PTMS, SLCO4A1, MASP1, NFIC, IL33R, NMI, GTF2H5, RBM24, CCAR1, ZFPM1, MFN2, AGPAT2, DLG4, STK38, TNFSF13, SUCLA2, NR5A2, APOD, HMOX2, ALDH1A3, PML, SPATA18, TFAP4,
PABIR2, KIFC2, YTHDF2, CCDC50, TRIM26, IFI16, AGPAT5, PRPF18, DDX27, ADAT2, MDFIC, SEC61B, SCCPDH, RAB43, CAPN10, FOXJ2, CTSG, HNRNPL, COPS6, CCL21, VIPAS39, EXO5, TMEM231, IFI30, NFKBIE,
QSOX1, SLC5A3, LPO, PBX1, PSMC3, SLC25A1, DUSP2, APLP2, DDAH1, RASD1, LIFR, MYLK, RAD54B, ABCB6, FGF12, NPTX2, VAMP1, MEF2D, CD163, NDUFS5, POLR3K, MYBBP1A, AQP1, SORBS1, GPC1,
PIK3R3, PGM1, TTC3, BCL10, CCNL1, ATP5MC1, ABAT, IKBKG, MMP10, PGAM1, P4HB, JAG1, MCM3, MYF5, TMCC3, UGGT2, ABCA7, IL17RA, WDR19, TCAP, NOP53, RND2, TRIP6, SLC49A4, ANKRD46,
NRDC, FMN2, FAM3C, PKDCC, VPS41, FRAS1, U2AF1, ACOT1, HEMK1, DOK2, YWHAE, HDGF, DAB2, AMIGO2, DGAT1, FARSB, TAX1BP1, RHO, MDH1, FNTB, CCR1, CNTN1, SPC25, CD70, COX5B,
AZIN1, MRAS, KRT7, KCNJ8, ENAH, RBM14, MAP3K6, KLK1, SH3BP5, ABHD14B, GLRB, ACBD7, ZNF45, DNAJC4, CTU2, IFIT3, SLC23A2, CTNNA1, COL12A1, ESD, ATP1B3, CDC42EP3, SLC31A2, EFHD2, UBL3,
MIR34A, MPZL1, SLC28A1, PLA2G1B, LPP, ANK1, BCAT2, ATP8B2, CDC45, CHRNE, ARHGEF1, FGD4, STAM2, TIMM17A, NDUFA10, PCSK1N, ATG3, APBA3, LANCL1, TRAFD1, MFSD1, SUGT1, AVPR1B, ENO2, CDH13,
SFTPC, SLCO1B3, PSMD12, ZBTB20, HPSE, WNT4, NEK2, IL13RA2, H2BC4, KCNJ3, PCLAF, SLC25A33, DLX5, MAPKAPK3, SLC20A2, HES5, ADAMTS9, HIBCH, GNAI3, ADORA3, PSMD1, ANG, TBX3, SRD5A1, ASTN2,
CD27, LIAS, ICMT, PITPNB, EXOSC5, ANGPTL6, GNB4, EYA1, CHDH, QTMAN, SENP6, RAB1A, UGT1A5, ZNF207, PTPRM, TLE2, SYT11, HUS1, DNTT, TP53BP1, MRO, ESR2, NPTXR, RAB29, ADAT1,
MDP1, C21orf91, CYP7B1, ABCG5, LAMB2, NCOA7, ZWINT, EIF3C, BTF3, ASGR1, TAX1BP3, POLQ, DYNC1H1, CAPNS1, ATP6AP2, FRMD4A, PCP4L1, PSMB2, MB, USP18, TXNL1, SLC4A4, SMC4, SLC27A1, TUBB2B,
CSTB, CRTAP, TTC23, TPD52L2, GALNS, LIN7B, MRPS12, TIGAR, MAS1, PBX3, SPRR1B, TTL, SLC25A45, MAPRE3, AKAP8, SMARCA1, C2CD2, CABYR, YPEL3, NIN, DYNLL1, RACK1, TNFAIP8, PSMC2, SRSF2,
IFIT2, SNCG, DRD5, F12, CSTA, ABHD5, GNB2, LYPLA1, ATP5MC3, HMGN3, GNAO1, ANKRD10, GPLD1, GPR137B, GNL3, GOLGA4, SMOC2, TARS1, CLTB, PAK3, ZFAND2A, ALDH6A1, IGFALS, ATP1A2, NPAS1,
ZBTB18, SAPCD2, TRNP1, ANKRD13C-DT, CYP4A22, CCDC136, EXOG, STARD7, MYL10, SLC38A2, CTSK, GATM, SNAI1, MVD, LTA, F5, GSTA5, VSNL1, MLXIPL, SLC6A12, EDN2, NEK6, PSMA7, DBT, FLOT1,
FNDC3B, YARS1, HTR6, PIGR, CLTC, MAG, MEX3B, NDUFAB1, SLC12A1, GABARAPL1, NUP58, PDE4A, OBSL1, DSE, CCNDBP1, RBCK1, HDAC9, HSF2, MT1M, RBM8A, EPHB3, POLR1H, RRP1B, MTHFS, TLK2,
DCUN1D4, SELENOS, PEX12, MIB1, FMO4, KRT80, HEYL, BCLAF1, NFATC1, CSNK1A1, CAPG, NTRK1, F10, FGF1, DLX6, WNK3, CMTM5, OGG1, ABLIM1, N4BP2L1, AADAT, HOPX, SMAD6, HILPDA, PTPN3,
TYRO3, F13A1, FOXP3, NDUFA7, RNPEP, DLK1, LAMA2, HJURP, PROX1, CTSS, NCOR1
